Organism: Mus musculus
Source: miEAA, miRBase Pubmed precursor

microRNAs (376):
mmu-let-7a-1, mmu-let-7a-2, mmu-let-7b, mmu-let-7c-1, mmu-let-7c-2, mmu-let-7d, mmu-let-7e, mmu-let-7f-1, mmu-let-7f-2, mmu-let-7g, mmu-let-7i, mmu-mir-100, mmu-mir-101a, mmu-mir-101b, mmu-mir-103-1, mmu-mir-103-2, mmu-mir-105, mmu-mir-106a, mmu-mir-106b, mmu-mir-107, mmu-mir-10a, mmu-mir-10b, mmu-mir-1188, mmu-mir-1191a, mmu-mir-1193,
mmu-mir-1197, mmu-mir-1198, mmu-mir-122, mmu-mir-1224, mmu-mir-124-1, mmu-mir-124-2, mmu-mir-124-3, mmu-mir-125a, mmu-mir-125b-1, mmu-mir-125b-2, mmu-mir-126a, mmu-mir-127, mmu-mir-128-1, mmu-mir-128-2, mmu-mir-129-1, mmu-mir-129-2, mmu-mir-130a, mmu-mir-130b, mmu-mir-132, mmu-mir-133a-1, mmu-mir-133a-2, mmu-mir-133b, mmu-mir-134, mmu-mir-135a-1, mmu-mir-135a-2,
mmu-mir-135b, mmu-mir-136, mmu-mir-137, mmu-mir-138-1, mmu-mir-138-2, mmu-mir-139, mmu-mir-140, mmu-mir-141, mmu-mir-142a, mmu-mir-143, mmu-mir-144, mmu-mir-145a, mmu-mir-146a, mmu-mir-146b, mmu-mir-147, mmu-mir-148a, mmu-mir-148b, mmu-mir-149, mmu-mir-150, mmu-mir-151, mmu-mir-152, mmu-mir-153, mmu-mir-154, mmu-mir-15a, mmu-mir-15b,
mmu-mir-16-1, mmu-mir-16-2, mmu-mir-17, mmu-mir-181a-1, mmu-mir-181a-2, mmu-mir-181b-1, mmu-mir-181b-2, mmu-mir-181c, mmu-mir-181d, mmu-mir-182, mmu-mir-183, mmu-mir-184, mmu-mir-185, mmu-mir-186, mmu-mir-187, mmu-mir-188, mmu-mir-18a, mmu-mir-190b, mmu-mir-191, mmu-mir-192, mmu-mir-193a, mmu-mir-193b, mmu-mir-194-1, mmu-mir-194-2, mmu-mir-195a,
mmu-mir-196a-1, mmu-mir-196a-2, mmu-mir-196b, mmu-mir-199a-1, mmu-mir-199a-2, mmu-mir-199b, mmu-mir-19a, mmu-mir-19b-1, mmu-mir-19b-2, mmu-mir-200a, mmu-mir-200b, mmu-mir-200c, mmu-mir-201, mmu-mir-202, mmu-mir-203, mmu-mir-204, mmu-mir-205, mmu-mir-206, mmu-mir-207, mmu-mir-20a, mmu-mir-20b, mmu-mir-210, mmu-mir-212, mmu-mir-214, mmu-mir-215,
mmu-mir-216b, mmu-mir-217, mmu-mir-218-1, mmu-mir-218-2, mmu-mir-219a-1, mmu-mir-219a-2, mmu-mir-21a, mmu-mir-22, mmu-mir-221, mmu-mir-222, mmu-mir-223, mmu-mir-224, mmu-mir-23a, mmu-mir-23b, mmu-mir-24-1, mmu-mir-24-2, mmu-mir-25, mmu-mir-26a-1, mmu-mir-26a-2, mmu-mir-26b, mmu-mir-27a, mmu-mir-27b, mmu-mir-28a, mmu-mir-290a, mmu-mir-291a,
mmu-mir-291b, mmu-mir-292a, mmu-mir-293, mmu-mir-294, mmu-mir-295, mmu-mir-296, mmu-mir-297a-3, mmu-mir-297a-4, mmu-mir-297b, mmu-mir-297c, mmu-mir-298, mmu-mir-299a, mmu-mir-29a, mmu-mir-29b-1, mmu-mir-29b-2, mmu-mir-29c, mmu-mir-300, mmu-mir-301a, mmu-mir-301b, mmu-mir-302a, mmu-mir-302b, mmu-mir-3072, mmu-mir-3099, mmu-mir-30a, mmu-mir-30b,
mmu-mir-30c-1, mmu-mir-30c-2, mmu-mir-30d, mmu-mir-30e, mmu-mir-31, mmu-mir-32, mmu-mir-320, mmu-mir-322, mmu-mir-323, mmu-mir-324, mmu-mir-325, mmu-mir-326, mmu-mir-328, mmu-mir-329, mmu-mir-33, mmu-mir-330, mmu-mir-331, mmu-mir-335, mmu-mir-337, mmu-mir-338, mmu-mir-339, mmu-mir-340, mmu-mir-341, mmu-mir-342, mmu-mir-344-1,
mmu-mir-344-2, mmu-mir-345, mmu-mir-346, mmu-mir-3470a, mmu-mir-3470b, mmu-mir-3471-1, mmu-mir-3471-2, mmu-mir-3472, mmu-mir-3473a, mmu-mir-3474, mmu-mir-3475, mmu-mir-34a, mmu-mir-34b, mmu-mir-34c, mmu-mir-350, mmu-mir-351, mmu-mir-361, mmu-mir-362, mmu-mir-363, mmu-mir-365-1, mmu-mir-365-2, mmu-mir-369, mmu-mir-370, mmu-mir-374b, mmu-mir-375,
mmu-mir-376a, mmu-mir-376b, mmu-mir-376c, mmu-mir-377, mmu-mir-378a, mmu-mir-379, mmu-mir-380, mmu-mir-381, mmu-mir-382, mmu-mir-383, mmu-mir-384, mmu-mir-409, mmu-mir-410, mmu-mir-411, mmu-mir-412, mmu-mir-421, mmu-mir-423, mmu-mir-425, mmu-mir-429, mmu-mir-431, mmu-mir-433, mmu-mir-434, mmu-mir-448, mmu-mir-449a, mmu-mir-449c,
mmu-mir-450a-1, mmu-mir-450a-2, mmu-mir-450b, mmu-mir-451a, mmu-mir-452, mmu-mir-455, mmu-mir-463, mmu-mir-465a, mmu-mir-465b-1, mmu-mir-465b-2, mmu-mir-465c-1, mmu-mir-465c-2, mmu-mir-466a, mmu-mir-466b-1, mmu-mir-466b-2, mmu-mir-466b-3, mmu-mir-466c-1, mmu-mir-466d, mmu-mir-466e, mmu-mir-466f-4, mmu-mir-467a-1, mmu-mir-467b, mmu-mir-467c, mmu-mir-467d, mmu-mir-467e,
mmu-mir-470, mmu-mir-471, mmu-mir-483, mmu-mir-484, mmu-mir-485, mmu-mir-486a, mmu-mir-487b, mmu-mir-488, mmu-mir-489, mmu-mir-490, mmu-mir-491, mmu-mir-493, mmu-mir-494, mmu-mir-495, mmu-mir-496a, mmu-mir-497a, mmu-mir-499, mmu-mir-500, mmu-mir-501, mmu-mir-503, mmu-mir-504, mmu-mir-505, mmu-mir-511, mmu-mir-532, mmu-mir-539,
mmu-mir-540, mmu-mir-541, mmu-mir-542, mmu-mir-543, mmu-mir-544, mmu-mir-546, mmu-mir-547, mmu-mir-551b, mmu-mir-574, mmu-mir-582, mmu-mir-598, mmu-mir-615, mmu-mir-652, mmu-mir-654, mmu-mir-665, mmu-mir-666, mmu-mir-667, mmu-mir-668, mmu-mir-669a-1, mmu-mir-669a-2, mmu-mir-669a-3, mmu-mir-669c, mmu-mir-669d, mmu-mir-669h, mmu-mir-670,
mmu-mir-671, mmu-mir-672, mmu-mir-673, mmu-mir-674, mmu-mir-675, mmu-mir-676, mmu-mir-677, mmu-mir-679, mmu-mir-682, mmu-mir-688, mmu-mir-692-1, mmu-mir-692-2, mmu-mir-692-3, mmu-mir-700, mmu-mir-702, mmu-mir-704, mmu-mir-708, mmu-mir-741, mmu-mir-742, mmu-mir-743a, mmu-mir-743b, mmu-mir-744, mmu-mir-758, mmu-mir-760, mmu-mir-770,
mmu-mir-7a-1, mmu-mir-7a-2, mmu-mir-7b, mmu-mir-871, mmu-mir-872, mmu-mir-873a, mmu-mir-874, mmu-mir-876, mmu-mir-877, mmu-mir-878, mmu-mir-879, mmu-mir-880, mmu-mir-881, mmu-mir-883a, mmu-mir-883b, mmu-mir-9-1, mmu-mir-9-2, mmu-mir-9-3, mmu-mir-92a-1, mmu-mir-92a-2, mmu-mir-92b, mmu-mir-93, mmu-mir-96, mmu-mir-98, mmu-mir-99a,
mmu-mir-99b

microRNA set: 20215419
